# REC8 (REC8 meiotic cohesin complex component)

Organism: Homo sapiens
Source: ChIP-Atlas target genes
Method: ChIP-seq peaks within 1 kb of the transcription start site, averaged over public experiments; at most 1,000 genes are listed

Genes ranked by mean peak score (341):
FAM86B1 FBXL12 FHIP1B TRIB1 PAFAH2 ACTB KANK2 CASC3 CDC73 VPS26C MED23 HTRA2 FOXN2 DRAP1 C11orf68 SMARCD2 SRFBP1 MRPL38 PPP4R3B UPK2 PRKCSH PA2G4 ODAD3 CGRRF1 EIF2D
RAB1A MRPL17 DHRS13 CEMIP PKM TGFA WDR38 TSSC4 COMTD1 RALGDS PEX3 MYCL ADAT2 TMEM82 SIRAL2 FAF1 ETV4 DIRAS2 CARM1 USP34 TPBGL RMDN2 HEMK1 ZNF76 SLC39A13
SERTAD3 SCAND1 NOB1 MAP7 JUN BSDC1 ARL14EP GSPT1 SLC60A2 TBC1D14 LRIG2 CCNT1 CCDC83 C2orf42 PPP6R1 ADSS2 XPNPEP3 TMEM39B ST13 CIPC BACC1 PRKAB2 FXN CHD1L SMPD1
RAB10 EEF2KMT CCR7 RAB8A PRELID2 MYH7B GSS DHX8 CHMP5 CCDC186 BAG1 WDR43 TIMM22 TCTN3 PRC1 STX16 PHRF1 PLK3 CCDC9 CIMIP5 TM2D2 MTHFD2L ADAM9 TMEM65 SPINT2
SOS1 SLTM TBC1D22A STX18 SNX17 IFRD2 EIF2B4 STK17A NDUFV1 ERLIN2 CLUH TMEM184A TMEM106B TM7SF3 DLC1 DKKL1 CCDC110 ASB6 SF3B6 RAC1 PTP4A2 INO80 GUK1 GNPNAT1 FAM228B
UNK SURF4 SNX19 OGA COX5A SUV39H2 ERCC1 DDX18 SIK2 MED4 GMFB DCAF10 ZNHIT6 TOX4 TFAM RAB2B MON1A MARCHF2 ETFBKMT CYP1B1 ATAD3A ADGRE5 SPOPL SF3B2 KHK
CEP120 CCPG1 PIERCE2 ATL2 AFG3L2 TMEM250 APRT FZD1 ROCK1 GFER DTWD2 RSAD1 KBTBD6 INTS10 BNIP1 SPATA9 RPLP0 RPL38 RHOBTB3 ILF3 EFHD1 USP3 SASS6 IQGAP1 CSNK1A1
ZNRD2 SF3A3 INTS1 SARAF PSMD3 PRKCE PPP1CA NOXA1 NOTCH2 NOLC1 GBA1 CUL3 TMED2 QRICH1 NDUFS7 LSM14B NFAT5 KCTD11 BRPF1 STAT3 HNRNPD EPB41L5 CEP43 CDC14B ALAD
TNFAIP3 HACD2 DNAJB2 YTHDF2 TFB2M SOWAHC SEPTIN10 PSMD9 HPD FUT1 DDX5 CNST TOMM40 SORBS1 NAMPT DCLRE1B AP4B1 TMBIM1 GTF2H4 DSTYK RNF19A RETSAT HARS2 HARS1 GNB2
ACSS2 ABCB10 YPEL5 SAMD4B SGK3 SETX HSPE1-MOB4 HSPE1 HSPD1 HLCS CCDC138 BARD1 MPHOSPH10 MCEE LMO7 METTL13 AVPI1 SLC6A9 RWDD1 RESF1 GARIN5A ESYT2 EMC10 CARMIL1 B3GAT3
RAD52 MEGF8 C1QBP ACTR2 PRND NCDN METTL26 KIAA0319L GLRX2 ELOVL3 COX18 CCDC59 TLN1 POLR2H GALE CREB3 WTAP SOD2 SIVA1 RRM2B ING2 AGAP11 SLC52A3 RPL26 GRSF1
ANO10 USPL1 TRUB2 TPT1 RBM48 PEX1 HMGB1 EXOC5 COQ4 CNOT10 AP5M1 ZNF652 ZFP62 PSMA1 LPCAT3 JAK2 INTS4 GET4 CDIPT MRTFA IBA57 LNPEP KIF21A ZNF326 TEX261
RNH1 PAAF1 KMT2A KIF22 E2F6 COA4 PRCC AHCY OTX1 CLPP TRMT2A RANBP1 PKN2 CRELD2 ALG12 FLYWCH1 DOP1B NDUFA6 ECI1 CARNMT1 TSTD2 PATJ NCBP1 WDR41 ZBTB45
OMA1 DAB1 SLC25A45 RPS19 PTPN4 ATP13A1 ZNF706 EIF4H BAG6 IPO13 KMT5A LARS1 CYB561D1 ROCK2 CLIC4 EGR1
